ITK
Homo sapiens, Harmonizome dataset KEA Substrates of Kinases

IL2-inducible T-cell kinase. This gene encodes an intracellular tyrosine kinase expressed in T-cells. The protein contains both SH2 and SH3 domains which are often found in intracellular kinases. It is thought to play a role in T-cell proliferation and differentiation. [provided by RefSeq, Jul 2008] (NCBI Entrez Gene Database, 3702)

Link: http://www.ncbi.nlm.nih.gov/gene/3702
Set type: kinase
Association: substrate-kinase associations from low-throughput or high-throughput phosphoproteomics data
Measurement: association by data aggregation

Genes (16):
ABLIM1, BCAR1, BMX, BTK, CD28, EMB, ERBIN, FYN, HAVCR2, ITK, LAT, LCK, PLCG1, SIGLEC10, TBX21, TEC
